Organism: Homo sapiens
Source: DisGeNET, all sources
Class: Sign or Symptom

Score 0.3 or more (1):
- DRD5 (dopamine receptor D5)

Score 0.1 to 0.3 (50):
CACNA1A, PRRT2, TOR1A, ACTA1, ACTL6A, ATP1A3, COL6A1, COL6A2, COL6A3, COL12A1, CP, DRD2, FLG, FLI1, GCH1, GNAL, HPCA, KCNC3, MAPT, MECP2, MYF5, SCP2, TBP, ZNF142, PCGF2,
NAA10, CDK10, PRKRA, SGCE, KMT2B, TUBB3, TUBB4A, KIF1C, EXOC6B, ATP13A2, CIZ1, PNKD, GDAP2, APTX, THAP1, ARID1B, TRPV4, ANO3, COLEC11, KCTD17, NEK9, TBCK, EBF3, CCDST, TGM6

Score below 0.1, mostly text-mined (4):
- DBH (dopamine beta-hydroxylase)
- DNM2 (dynamin 2)
- DYT7 (dystonia 7, torsion (autosomal dominant))
- SRCIN1 (SRC kinase signaling inhibitor 1)

Disease: Torticollis
UMLS: C0040485
